Organism: Drosophila melanogaster
Source: Gene Ontology annotations
Aspect: molecular function
Evidence codes: IDA direct assay; IMP mutant phenotype

Genes annotated directly (2):
- Seipin (seipin): enables, IDA (has input SERCA; occurs in endoplasmic reticulum membrane) PMID:24807223
- Sol1 (Sol1): enables, IMP PMID:32973097

Further genes annotated to more specific terms (2):
Hk, qvr

GO term: channel activator activity
Direct interaction with a channel (binding or modification), resulting in its opening. A channel catalyzes energy-independent facilitated diffusion, mediated by passage of a solute through a transmembrane aqueous pore or channel.
Identifier: GO:0099103
Synonyms: channel gating activity
Parent terms: is a channel regulator activity; is a transporter activator activity
Child terms with annotated genes: potassium channel activator activity (2)
